Organism: Mus musculus
Source: Gene Ontology annotations
Aspect: biological process
Evidence codes: IBA biological aspect of ancestor; IDA direct assay; IEA electronic annotation; IGI genetic interaction; IMP mutant phenotype; ISO sequence orthology; ISS sequence or structural similarity

Genes annotated directly (11):
- Atm (ataxia telangiectasia mutated): acts upstream of or within, ISO | involved in, ISS; IEA; ISO
- Blm (Bloom syndrome, RecQ like helicase): acts upstream of or within, IGI with Fancb PMID:25520194
- Fancb (Fanconi anemia, complementation group B): acts upstream of or within, IGI with Blm PMID:25520194 | involved in, IBA
- H2ax (H2A.X variant histone): acts upstream of or within, ISO
- Helq (helicase, POLQ-like): involved in, IDA PMID:24005329
- Khdc3 (KH domain containing 3, subcortical maternal complex member): involved in, IMP PMID:25936915; ISS; ISO
- Mdc1 (mediator of DNA damage checkpoint 1): acts upstream of or within, ISO
- Ooep (oocyte expressed protein): involved in, IMP PMID:29955025
- Skp2 (S-phase kinase-associated protein 2): involved in, IDA PMID:22464731; IBA; IEA; ISO
- Trrap (transformation/transcription domain-associated protein): involved in, ISO
- Uchl4 (ubiquitin carboxyl-terminal esterase L4): involved in, ISO

Genes annotated directly: involved in, ISS; IEA; ISO (12):
- Hdgfl2 (HDGF like 2)
- Wrap53 (WD repeat containing, antisense to Trp53)
- Mrnip (MRN complex interacting protein)
- Pias4 (protein inhibitor of activated STAT 4)
- Ercc6 (excision repair cross-complementing rodent repair deficiency, complementation group 6)
- Timeless (timeless circadian clock 1)
- Was (Wiskott-Aldrich syndrome)
- Rnf8 (ring finger protein 8)
- Kat5 (K(lysine) acetyltransferase 5)
- Actr2 (actin related protein 2)
- Wdr48 (WD repeat domain 48)
- Rnf126 (ring finger protein 126)

Genes annotated directly: involved in, ISS; ISO (5):
Prmt1, Rad51ap1, Parp1, Uchl3, Crebbp

Genes annotated directly: involved in, IEA; ISO (20):
Arid2 Meaf6 Actb Fus Ruvbl1 Morf4l1 Epc1 Ing3 Mbtd1 Actl6a Ep400 Ruvbl2 Vps72 Peli1 Dmap1 Mrgbp Brd8 Morf4l2 Epc2 Yeats4

GO term: positive regulation of double-strand break repair via homologous recombination
Any process that activates or increases the frequency, rate or extent of double-strand break repair via homologous recombination.
Identifier: GO:1905168
Synonyms: positive regulation of HDR; positive regulation of homologous recombinational repair; positive regulation of homology-directed repair; positive regulation of HRR; positive regulation of Rad51-dependent recombinational repair; positive regulation of Rhp51-dependent recombinational repair
Parent terms: is a regulation of double-strand break repair via homologous recombination; is a positive regulation of DNA recombination; is a positive regulation of double-strand break repair
Regulates: positively regulates double-strand break repair via homologous recombination
